GO term: cystine:glutamate antiporter activity
Species: Rattus norvegicus
Database: Gene Ontology annotations
Description: Enables the transfer of a solute or solutes from one side of a membrane to the other according to the reaction: cystine(out) + glutamate(in) = cystine(in) + glutamate(out).
Identifier: GO:0015327
Parent terms: is a sulfur amino acid transmembrane transporter activity; is a L-glutamate transmembrane transporter activity; is a antiporter activity; is a modified amino acid transmembrane transporter activity
Aspect: molecular function
Evidence codes: ISO sequence orthology

Genes annotated directly (1):
- Slc7a11 (solute carrier family 7 member 11): enables, ISO
